GO term: cis-regulatory region sequence-specific DNA binding
Species: Rattus norvegicus
Database: Gene Ontology annotations
Description: Binding to a specific upstream regulatory DNA sequence (transcription factor recognition sequence or binding site, located in cis relative to the transcription start site (i.e., on the same strand of DNA) of a gene transcribed by some RNA polymerase. Cis-regulatory sites are often referred to as a sequence motifs, enhancers, or silencers.
Identifier: GO:0000987
Parent terms: is a transcription cis-regulatory region binding
Child terms with annotated genes: RNA polymerase II cis-regulatory region sequence-specific DNA binding (902); RNA polymerase III cis-regulatory region sequence-specific DNA binding (6)
Aspect: molecular function
Further genes annotated only to more specific terms: 834
Evidence codes: IBA biological aspect of ancestor; IDA direct assay; IEA electronic annotation; ISO sequence orthology; ISS sequence or structural similarity

Genes annotated directly (16):
- Cxxc1 (CXXC finger protein 1): enables, IDA PMID:21814290
- Ell3 (elongation factor for RNA polymerase II 3): enables, ISS; IBA; ISO
- Ep300 (EP300 lysine acetyltransferase): enables, IDA PMID:19057620
- Foxn4 (forkhead box N4): enables, IBA; IEA; ISO
- Gata4 (GATA binding protein 4): enables, IDA PMID:20855530; IEA
- Gata6 (GATA binding protein 6): enables, IDA PMID:20855530; IEA
- Hnf1b (HNF1 homeobox B): enables, IDA PMID:1673926; ISO
- Hnf4a (hepatocyte nuclear factor 4, alpha): enables, IDA PMID:16640558
- Hnrnpk (heterogeneous nuclear ribonucleoprotein K): enables, IDA PMID:15361071
- Nfe2 (nuclear factor, erythroid 2): contributes to, ISO
- Nfic (nuclear factor I/C): enables, IDA PMID:10521600
- Smad3 (SMAD family member 3): enables, ISS; IEA; ISO
- Sox11 (SRY-box transcription factor 11): enables, ISS; IEA; ISO
- Sox5 (SRY-box transcription factor 5): enables, IDA PMID:26150426; IEA
- Sox6 (SRY-box transcription factor 6): enables, IDA PMID:26150426; IEA
- Sox9 (SRY-box transcription factor 9): enables, IDA PMID:10805756; IDA PMID:26150426; ISS; IEA; 1 more

Genes annotated directly: enables, ISS; ISO (6):
Esrrb, Hmgb2, Hmgb2l1, Hmgb2l2, Nr1d2, Xbp1

Genes annotated directly: enables, ISO (39):
Ahr, Arnt, Atf2, Cdiptos, Ctcf, E2f3, E2f8, Epas1, Gata3, Hey1, Hif1a, Hmga1, Lef1, Mef2c, Msx1, Myc, Myod1, Myog, Myt1, Nfatc3, Nfkb1, Nkx2-2, Pax2, Pou5f1, Runx2,
Sall1, Scx, Smc3, Sp1, Tcf3, Tfap2a, Tfap2b, Tfdp1, Tp53, Twist1, Uhrf1, Zfp322a, Zfp516, Zfp704

Genes annotated directly: enables, IBA (6):
Isl2 Isl1 Jmjd8 Ell2l1 Foxn2 Foxn3

Genes annotated directly: enables, IEA; ISO (27):
Rad21, Irf4, Hoxa13, Zfp395, Hey2, Gata5, Dmrt1, Lhx1, Mesp1, Tiparp, Mtf1, Tbx19, Sp3, Sox8, Yy1, Yy2, E2f1, Irf7, Nfkbiz, Gata1, Zbtb7b, E2f2, Mixl1, E2f7, Spi1,
Hoxd13, Tfcp2

Genes annotated directly: enables, IEA (5):
- Mbtps2 (membrane-bound transcription factor peptidase, site 2)
- Sox13 (SRY-box transcription factor 13)
- Srf (serum response factor)
- Tug1 (taurine up-regulated 1)
- Zfp42 (zinc finger protein 42)
